Organism: Homo sapiens
Source: Harmonizome dataset GeneRIF Biological Term Annotations
Set type: biological term
Association: gene-biological term associations from literature-supported statements describing functions of genes
Measurement: association by literature curation

Genes (12):
AKT1, BAD, CCBE1, ELAVL1, ERBB2, FLT4, NR2F2, PDGFA, PDGFC, PTGS2, SYK, VEGFC

Gene list: factorc
